# luteolin TTD 00009051

Organism: Homo sapiens
Source: Enrichr library DSigDB
Set type: genes related to a drug: targets, kinase assay hits, perturbation signatures and literature links
Resource: http://tanlab.ucdenver.edu/DSigDB/DSigDBv1.0/

Genes (44):
ALDH1A1, ALOX15, ALOX15B, ALPI, APP, BAZ2B, BLM, CBR3, CFTR, CLK3, CSNK1G2, CYBB, CYP1A2, CYP3A4, DRD3, EHMT2, FEN1, GAA, GPR35, GSK3B, GSTO1, HPGD, HSD17B10, KDM4A, KDM4E,
MAPT, MCL1, PAFAH1B2, PAFAH1B3, PIM2, POLB, POLH, POLI, POLK, PSIP1, RECQL, SMN1, SMN2, STK16, TNFRSF10B, TOP1, TRA, TYR, WRN
